# transcription corepressor activity (GO:0003714)

Organism: Mus musculus
Source: miEAA, GO Annotations indirect mature

microRNAs (257):
mmu-let-7a-5p mmu-let-7b-5p mmu-miR-101a-3p mmu-miR-101b-3p mmu-miR-103-3p mmu-miR-106a-5p mmu-miR-107-3p mmu-miR-10a-5p mmu-miR-10b-5p mmu-miR-1187 mmu-miR-1192 mmu-miR-1194 mmu-miR-1195 mmu-miR-1198-5p mmu-miR-1199-5p mmu-miR-122-5p mmu-miR-124-3p mmu-miR-125b-5p mmu-miR-1264-3p mmu-miR-128-3p mmu-miR-129-1-3p mmu-miR-129-2-3p mmu-miR-129-5p mmu-miR-1306-5p mmu-miR-130a-3p
mmu-miR-132-3p mmu-miR-133a-3p mmu-miR-134-5p mmu-miR-136-5p mmu-miR-137-3p mmu-miR-138-5p mmu-miR-139-5p mmu-miR-140-5p mmu-miR-141-3p mmu-miR-142a-3p mmu-miR-143-5p mmu-miR-144-3p mmu-miR-145b mmu-miR-146a-5p mmu-miR-146b-5p mmu-miR-149-5p mmu-miR-150-5p mmu-miR-151-5p mmu-miR-155-3p mmu-miR-155-5p mmu-miR-15a-5p mmu-miR-16-5p mmu-miR-17-5p mmu-miR-181a-5p mmu-miR-181b-5p
mmu-miR-181c-5p mmu-miR-181d-5p mmu-miR-182-5p mmu-miR-186-5p mmu-miR-1897-5p mmu-miR-1905 mmu-miR-1906 mmu-miR-190a-5p mmu-miR-1927 mmu-miR-1930-5p mmu-miR-1934-5p mmu-miR-1936 mmu-miR-1941-5p mmu-miR-1948-3p mmu-miR-1955-3p mmu-miR-195a-5p mmu-miR-1967 mmu-miR-1969 mmu-miR-196a-5p mmu-miR-1983 mmu-miR-199a-5p mmu-miR-19a-3p mmu-miR-19b-3p mmu-miR-1a-3p mmu-miR-200a-3p
mmu-miR-200b-3p mmu-miR-200c-3p mmu-miR-203-3p mmu-miR-204-5p mmu-miR-206-3p mmu-miR-208a-3p mmu-miR-208a-5p mmu-miR-208b-3p mmu-miR-20a-5p mmu-miR-20b-5p mmu-miR-210-3p mmu-miR-211-5p mmu-miR-212-3p mmu-miR-214-3p mmu-miR-216a-5p mmu-miR-216b-5p mmu-miR-217-5p mmu-miR-219a-5p mmu-miR-22-3p mmu-miR-223-3p mmu-miR-24-2-5p mmu-miR-24-3p mmu-miR-25-3p mmu-miR-26a-5p mmu-miR-2861
mmu-miR-290a-3p mmu-miR-290a-5p mmu-miR-291a-5p mmu-miR-291b-5p mmu-miR-292a-3p mmu-miR-292a-5p mmu-miR-297a-5p mmu-miR-297b-3p mmu-miR-297b-5p mmu-miR-297c-5p mmu-miR-298-5p mmu-miR-29a-3p mmu-miR-29b-3p mmu-miR-29c-3p mmu-miR-301b-3p mmu-miR-302a-3p mmu-miR-3057-3p mmu-miR-3059-5p mmu-miR-3065-5p mmu-miR-3080-3p mmu-miR-3082-5p mmu-miR-3083-5p mmu-miR-3089-5p mmu-miR-3095-5p mmu-miR-3097-3p
mmu-miR-3098-3p mmu-miR-30e-5p mmu-miR-3103-3p mmu-miR-3110-5p mmu-miR-32-5p mmu-miR-323-3p mmu-miR-324-3p mmu-miR-329-3p mmu-miR-33-5p mmu-miR-335-3p mmu-miR-335-5p mmu-miR-339-5p mmu-miR-340-5p mmu-miR-343 mmu-miR-344d-3p mmu-miR-344e-3p mmu-miR-346-5p mmu-miR-3470b mmu-miR-3471 mmu-miR-3472 mmu-miR-3473c mmu-miR-3473d mmu-miR-34a-5p mmu-miR-34b-3p mmu-miR-34b-5p
mmu-miR-350-3p mmu-miR-361-5p mmu-miR-362-3p mmu-miR-362-5p mmu-miR-363-3p mmu-miR-367-3p mmu-miR-375-3p mmu-miR-377-3p mmu-miR-378a-3p mmu-miR-384-3p mmu-miR-3961 mmu-miR-3971 mmu-miR-410-3p mmu-miR-412-3p mmu-miR-421-3p mmu-miR-425-5p mmu-miR-431-5p mmu-miR-449a-5p mmu-miR-450b-5p mmu-miR-451a mmu-miR-452-3p mmu-miR-452-5p mmu-miR-466a-3p mmu-miR-466a-5p mmu-miR-466d-3p
mmu-miR-466d-5p mmu-miR-466e-3p mmu-miR-466e-5p mmu-miR-466f mmu-miR-466f-3p mmu-miR-466i-3p mmu-miR-466i-5p mmu-miR-466k mmu-miR-466l-3p mmu-miR-466l-5p mmu-miR-466m-3p mmu-miR-466n-3p mmu-miR-466o-3p mmu-miR-466p-5p mmu-miR-466q mmu-miR-467a-5p mmu-miR-467b-5p mmu-miR-467e-5p mmu-miR-467f mmu-miR-467g mmu-miR-467h mmu-miR-484 mmu-miR-490-3p mmu-miR-495-3p mmu-miR-499-5p
mmu-miR-500-3p mmu-miR-501-3p mmu-miR-501-5p mmu-miR-509-5p mmu-miR-5101 mmu-miR-511-3p mmu-miR-5112 mmu-miR-5113 mmu-miR-5123 mmu-miR-5125 mmu-miR-5127 mmu-miR-5129-5p mmu-miR-5135 mmu-miR-541-5p mmu-miR-543-3p mmu-miR-544-5p mmu-miR-546 mmu-miR-568 mmu-miR-590-3p mmu-miR-665-3p mmu-miR-669e-5p mmu-miR-669f-3p mmu-miR-669h-3p mmu-miR-669h-5p mmu-miR-669k-3p
mmu-miR-669m-3p mmu-miR-673-5p mmu-miR-674-5p mmu-miR-677-5p mmu-miR-679-5p mmu-miR-683 mmu-miR-687 mmu-miR-692 mmu-miR-695 mmu-miR-6951-3p mmu-miR-705 mmu-miR-706 mmu-miR-709 mmu-miR-7116-3p mmu-miR-717 mmu-miR-742-3p mmu-miR-758-3p mmu-miR-759 mmu-miR-762 mmu-miR-7650-3p mmu-miR-7a-1-3p mmu-miR-7a-2-3p mmu-miR-7a-5p mmu-miR-7b-5p mmu-miR-804
mmu-miR-873a-5p mmu-miR-876-5p mmu-miR-883a-3p mmu-miR-883b-3p mmu-miR-9-5p mmu-miR-92a-3p mmu-miR-92b-3p
